Organism: Saccharomyces cerevisiae S288C
Source: Gene Ontology annotations
Aspect: biological process
Evidence codes: IMP mutant phenotype

Genes annotated directly (3):
- ADR1 (DNA-binding transcription factor ADR1): involved in, IMP PMID:1899286
- OAF1 (oleate-activated transcription factor OAF1): involved in, IMP PMID:8972187
- PIP2 (oleate-activated transcription factor PIP2): involved in, IMP PMID:8670793; IMP PMID:8972187

GO term: positive regulation of fatty acid beta-oxidation
Any process that activates or increases the frequency, rate or extent of fatty acid beta-oxidation.
Identifier: GO:0032000
Synonyms: up regulation of fatty acid beta-oxidation; up-regulation of fatty acid beta-oxidation; upregulation of fatty acid beta-oxidation
Parent terms: is a regulation of fatty acid beta-oxidation; is a positive regulation of fatty acid oxidation; is a positive regulation of lipid catabolic process
Regulates: positively regulates fatty acid beta-oxidation
